polydactyly of a triphalangeal thumb
Homo sapiens, GenCC gene-disease validity submissions

Identifier: MONDO:0008270

Genes (2):
- LMBR1 (limb development membrane protein 1): strong (autosomal dominant, Labcorp Genetics (formerly Invitae)) PMID:135750 PMID:174500; supportive (autosomal dominant, Orphanet) PMID:26394607
- SHH (sonic hedgehog signaling molecule): supportive (autosomal dominant, Orphanet) PMID:26394607; definitive (autosomal dominant, G2P) PMID:12837695 PMID:18463159
